Organism: Homo sapiens
Source: Gene Ontology annotations
Aspect: molecular function
Evidence codes: IBA biological aspect of ancestor; IDA direct assay; IEA electronic annotation; ISS sequence or structural similarity; TAS traceable author statement

Genes annotated directly (1):
- CYP11A1 (cytochrome P450 family 11 subfamily A member 1): enables, IDA PMID:11502818; IDA PMID:18182448; IDA PMID:21636783; TAS; 3 more

GO term: cholesterol monooxygenase (side-chain-cleaving) activity
Catalysis of the reaction: cholesterol + reduced adrenal ferredoxin + O2 = pregnenolone + 4-methylpentanal + oxidized adrenal ferredoxin + H2O.
Identifier: GO:0008386
Parent terms: is a steroid hydroxylase activity; is a oxidoreductase activity, acting on paired donors, with incorporation or reduction of molecular oxygen, reduced iron-sulfur protein as one donor, and incorporation of one atom of oxygen
